Organism: Danio rerio
Source: Alliance of Genome Resources disease annotations
Evidence codes: IEA electronic annotation

Associated genes (7):
- myhb (myosin, heavy chain b): implicated via orthology, IEA based on MYH8 (Hsa)
- myhz1.3 (myosin, heavy polypeptide 1.3, skeletal muscle): implicated via orthology, IEA based on MYH8 (Hsa)
- prkar1aa (protein kinase, cAMP-dependent, regulatory, type I, alpha (tissue specific extinguisher 1) a): implicated via orthology, IEA based on PRKAR1A (Hsa), Prkar1a (Mmu)
- prkar1ab (protein kinase, cAMP-dependent, regulatory, type I, alpha (tissue specific extinguisher 1) b): implicated via orthology, IEA based on PRKAR1A (Hsa), Prkar1a (Mmu)
- myhz1.1 (myosin, heavy polypeptide 1.1, skeletal muscle): implicated via orthology, IEA based on MYH8 (Hsa)
- myhc4 (myosin heavy chain 4): implicated via orthology, IEA based on MYH8 (Hsa)
- myhz1.2 (myosin, heavy polypeptide 1.2, skeletal muscle): implicated via orthology, IEA based on MYH8 (Hsa)

Disease: Carney complex
A syndrome characterized by myxomas, spotty pigmentation of the skin and endocrine overactivity.
Identifier: DOID:0050471
Synonyms: CAR; Carney complex, type 1; Carney complex, type 2; Carney complex, type I; Carney complex, type II; Carney Myxoma Endocrine Complex
Parent terms: is a autosomal dominant disease; is a syndrome; is a Skin Abnormalities; is a Myxoma; is a Multiple Abnormalities
